Organism: Danio rerio
Source: FishEnrichr library GO Biological Process 2018
Set type: genes annotated to a Gene Ontology biological process

Genes (11):
atat1 bag6l kansl3 kat2b kat6a morf4l1 mrgbp naa50 pole3 ruvbl1 ruvbl2

Gene list: internal peptidyl-lysine acetylation (GO:0018393)
